Organism: Homo sapiens
Source: miEAA, NPInter mature

microRNAs (37):
- hsa-miR-760
- hsa-miR-331-3p
- hsa-miR-18a-3p
- hsa-miR-33a-3p
- hsa-miR-3184-3p
- hsa-miR-132-3p
- hsa-miR-18b-5p
- hsa-miR-7-1-3p
- hsa-miR-339-5p
- hsa-miR-152-3p
- hsa-miR-195-3p
- hsa-miR-744-3p
- hsa-miR-503-5p
- hsa-miR-320c
- hsa-miR-423-5p
- hsa-miR-628-3p
- hsa-miR-135a-3p
- hsa-miR-1252-5p
- hsa-miR-320b
- hsa-miR-330-3p
- hsa-miR-7-2-3p
- hsa-miR-326
- hsa-miR-6504-3p
- hsa-miR-489-3p
- hsa-miR-34c-5p
- hsa-miR-3134
- hsa-miR-4271
- hsa-miR-296-3p
- hsa-miR-149-3p
- hsa-miR-212-5p
- hsa-miR-3064-3p
- hsa-miR-4735-5p
- hsa-miR-503-3p
- hsa-miR-214-3p
- hsa-miR-33b-3p
- hsa-miR-485-3p
- hsa-miR-711

microRNA set: CANT1
